Disease: Distal Renal Tubular Acidosis
Species: Rattus norvegicus
Database: Rat Genome Database disease ontology annotations
Identifier: DOID:9007406
Parent terms: is a renal tubular acidosis
Child terms with annotated genes: autosomal recessive distal renal tubular acidosis 3 with or without sensorineural hearing loss (2); Distal Renal Tubular Acidosis 2 with Progressive Nerve Deafness (1); Distal Renal Tubular Acidosis, with Normal Red Cell Morphology (1); Distal Renal Tubular Acidosis 1 (1); Distal Renal Tubular Acidosis 4 with Hemolytic Anemia (2)
Evidence codes: ISO sequence orthology

Genes annotated directly (8):
- Atp6v0a4 (ATPase H+ transporting V0 subunit a4): ISO from ClinVar PMID:12414817
- Atp6v1c2 (ATPase H+ transporting V1 subunit C2): ISO from ClinVar PMID:31959358
- Clcn5 (Cl-/H+ antiporter 5): ISO from ClinVar PMID:24081861
- Foxi1 (forkhead box I1): ISO from ClinVar
- Slc34a1 (solute carrier family 34 member 1): ISO from ClinVar PMID:25741868
- Slc4a1 (solute carrier family 4 member 1 (Diego blood group)): ISO from ClinVar PMID:11934690
- Slc4a2 (solute carrier family 4 member 2): ISO from ClinVar PMID:31959358
- Wdr72 (WD repeat domain 72): ISO from ClinVar PMID:25741868

Further genes annotated to more specific terms (1):
Atp6v1b1
